# Mpv17/pmp22 putative peroxisomal channel family (PXMP2L)

Organism: Drosophila melanogaster
Source: FlyBase gene groups

Members (1):
- CG7970 (uncharacterized protein)

Identifier: FBgg0001966
Parent terms: subgroup of Mpv17/pmp22 channel family (PMP22-MPV17)
